Organism: Homo sapiens
Source: Probes & Drugs

Targets (5):
- MAP2K2 (mitogen-activated protein kinase kinase 2): inhibitor; biochemical pActivity 5.78
- NQO1 (NAD(P)H quinone dehydrogenase 1): inhibitor; biochemical pActivity 5.7
- ADK (adenosine kinase): inhibitor; biochemical pActivity 5.91
- COX5A (cytochrome c oxidase subunit 5A): inhibitor; biochemical pActivity 5.79
- RAN (RAN, member RAS oncogene family): inhibitor; biochemical pActivity 5.83

Compound: GSK1379901A
